NR1I3 (nuclear receptor subfamily 1 group I member 3)
Homo sapiens, RegNetwork

Targets (11):
- CHD9 (chromodomain helicase DNA binding protein 9)
- CYP2B6 (cytochrome P450 family 2 subfamily B member 6)
- CYP2C9 (cytochrome P450 family 2 subfamily C member 9)
- MAP4 (microtubule associated protein 4)
- MED1 (mediator complex subunit 1)
- NCOA1 (nuclear receptor coactivator 1)
- NR0B2 (nuclear receptor subfamily 0 group B member 2)
- POU1F1 (POU class 1 homeobox 1)
- PPARGC1A (PPARG coactivator 1 alpha)
- RXRA (retinoid X receptor alpha)
- UGT1A1 (UDP glucuronosyltransferase family 1 member A1)
